T (T-box transcription factor T) (part 2 of 2)
Homo sapiens, UniBind robust binding sites

Method: ChIP-seq peaks with a well-placed motif match, within 1000 bases of a transcription start site; from most of the collection's experiments

Genes with a site, most supported first, continued:
FUZ, MED25, SPIB, JOSD2, AC008743.1, ENSG00000269403, ZNF613, ZNF614, ZNF83, LOC122539214, ZNF320, ZNF321P, MYADM, ENSG00000228323, DNAAF3-AS1, AC010327.5, AC010327.7, HSPBP1, BRSK1, KMT5C, ISOC2, C19orf85, ZNF787, ZNF444, ZNF582,
ZNF582-DT, ZNF835, ZNF256, ZNF274, ZNF837, ZNF446, AC012313.7, ALKAL2, ENSG00000228643, LOC105373346, TMEM18, TMEM18-DT, PXDN, AC019118.2, EIPR1, TRAPPC12, ADI1, LOC124907725, RNASEH1, RNASEH1-DT, ENSG00000286905, RPS7, LOC124907726, LOC112268411, MIR7158,
GRASLND, ENSG00000223884, LOC124905951, LINC01871, AC007463.1, ID2, ID2-AS1, MBOAT2, ENSG00000290023, LOC105373418, PDIA6, KCNF1, FLJ33534, CIMIP5, GREB1, MIR4429, CDK8P1, LPIN1, AC106875.2, MIR3681HG, TRIB2, DDX1, MYCN, MYCNOS, GACAT3,
AC130710.1, MSGN1, AC106053.1, LINC01376, MIR4757, MATN3, AC023137.1, SF3B6, FAM228B, NCOA1, RAB10, CAD, FOSL2, TRMT61B, GALNT14, EHD3, YIPF4, RASGRP3, ENSG00000119812, ENSG00000187999, FEZ2, STRN, CDC42EP3, CYP1B1, CYP1B1-AS1,
RNU6-951P, RPL7P12, ATL2, ENSG00000235009, HNRNPLL, ENSG00000236090, Metazoa_SRP, MTA3, ENSG00000226523, ENSG00000232202, LOC107985876, DYNC2LI1, LRPPRC, ENSG00000288707, AC009236.2, EPCAM, MSH2, NME2P2, MSH6, FSHR, NRXN1, ENSG00000225842, ACYP2, ENSG00000289065, SPTBN1,
EML6, RTN4, PPP4R3B-DT, PPP4R3B, VRK2, AC068193.1, REL, REL-DT, PUS10, PEX13, XPO1, FAM161A, ENSG00000289247, COMMD1, MIR5192, AC093159.1, EHBP1, EHBP1-AS1, OTX1, AC012368.2, ENSG00000226756, LINC01800, RN7SL211P, SPRED2, LINC01829,
PLEK, ENSG00000203395, PAIP2B, DYSF, EXOC6B, TET3, ENSG00000257800, TTC31, CCDC142, PCGF1, AUP1, HTRA2, LOXL3, DOK1, TACR1-AS1, TACR1, AC110614.1, LRRTM4-AS1, CTNNA2, AC022210.2, TGOLN2, ENSG00000290110, KDM3A, CD8A, LOC100419917,
RNU6-1007P, EIF2AK3, EIF2AK3-DT, MRPS5, KCNIP3, TMEM127, CIAO1, ANKRD23, ENSG00000270252, AC092675.1, TSGA10, LIPT1, ENSG00000273155, TXNDC9, AFF3, CHST10, PDCL3, LINC01849, TBC1D8, TBC1D8-AS1, IL1R1, IL18R1, SLC9A2, ENSG00000234177, POU3F3,
AC018730.1, TGFBRAP1, FHL2, LIMS1, GCC2-AS1, NPHP1, MIR4435-2, MERTK, ZC3H6, CHCHD5, SLC20A1, ENSG00000237753, CKAP2L, TMEM177, PTPN4, LINC01101, AC018866.1, LOC124907880, NIFK, ENSG00000270798, NIFKP9, IWS1, AC068483.1, NCKAP5-AS2, UBXN4,
DARS1, DARS1-AS1, MIR7157, RRN3P4, AC009951.5, ENSG00000232606, ENSG00000287115, ENSG00000231079, RIF1, NEB, AC012501.2, GALNT13, MTND2P20, MTCO1P45, GALNT5, ACVR1, PKP4, CCDC148, DAPL1, BAZ2B, BAZ2B-AS1, MARCHF7, AC009961.1, LOC100131736, LOC124906148,
DPP4, IFIH1, GCA, COBLL1, AC019197.1, TTC21B, B3GALT1, AC073050.1, LRP2, FASTKD1, ENSG00000214369, UBR3, MYO3B-AS1, ENSG00000213981, SP5, LINC01124, ERICH2, ENSG00000234350, DYNC1I2, DLX1, ENSG00000288958, CDCA7, LOC100289479, SP3, SP9,
WIPF1, AC010894.3, CHN1, ENSG00000279160, HNRNPA3, AC079305.3, MIR4444-1, NFE2L2, AC079305.1, LOC124906145, AGPS, AGPS-DT, PDE11A, CHROMR, TTN, RNU7-104P, MIR1258, ENSG00000234663, CERKL, DNAJC10, FRZB, AC093639.2, FSIP2, ENSG00000226747, ZC3H15,
CALCRL, ENSG00000289205, SLC40A1, PMS1, ORMDL1, AKAP19, NEMP2, NEMP2-DT, MYO1B, MYO1B-AS1, NABP1, ENSG00000288900, CAVIN2, ENSG00000233766, AC096647.1, DNAH7, HECW2, CCDC150, ENSG00000282836, MOB4, RNU1-133P, BZW1, BZW1-AS1, CLK1, STRADB,
TRAK2, TMEM237, AC007279.2, ENSG00000289026, AC069148.1, AC079354.3, AC064836.3, FAM117B, CYP20A1, ENSG00000289294, ABI2, RAPH1, ENSG00000227946, CMKLR2, KLF7, MIR7845, AC007879.2, IDH1, IDH1-AS1, PIKFYVE, MAP2, IKZF2, AC072062.1, TNS1, GPBAR1,
AAMP, PNKD, CTDSP1, USP37, CNOT9, CRYBA2, ABCB6, DNAJB2, SPEG, ENSG00000227432, AC093843.1, EPHA4, CT75, RNF228, WDFY1, ENSG00000286239, MRPL44, CUL3, MFF, MFF-DT, AC064853.1, SCYGR4, TRIP12, FBXO36, ITM2C,
GPR55, AC017104.3, PTMA, PRSS56, EIF4E2, TIGD1, MIR5001, NGEF, SCARNA6, SH3BP4, AGAP1-IT1, RAB17, RAB17-DT, SCLY, ASB1, AC093802.2, KIF1A, AC093585.1, AL034548.1, ZCCHC3, NRSN2, NRSN2-AS1, CSNK2A1, ENSG00000234282, AL117335.1,
LZTS3, ENSG00000289183, PANK2, ENSG00000229539, RPS18P1, CHGB, CRLS1, MCM8-AS1, MKKS, SLX4IP, ESF1, NDUFAF5, BFSP1, DSTN, RRBP1, SNX5, MGME1, KAT14, PET117, RBBP9, RNU6ATAC34P, RIN2, AL121761.1, INSM1, LINC00261,
FOXA2, AL390037.1, NAPB, SYNDIG1, ENTPD6, BCL2L1, PDRG1, TM9SF4, ASXL1, DNMT3B, BPIFB9P, SNTA1, DYNLRB1, GDF5, CEP250, RBM39, ENSG00000289872, RAB5IF, RPL7AP14, BLCAP, AL109614.1, PPP1R16B, MAFB, ZHX3, AL049812.2,
L3MBTL1, TOX2, FITM2, R3HDML, ENSG00000168746, ENSG00000226243, SERINC3, PABPC1L, TOMM34, TP53TG5, TNNC2, PCIF1, AL162458.1, ZNF335, ZNF334, LOC101927377, ENSG00000289329, SULF2, AL121888.2, AL161937.1, LINC01275, RIPOR3, ADNP, ADNP-AS1, NFATC2,
ATP9A, SALL4, TSHZ2, PFDN4, RTF2, LINC01716, BMP7, LOC112268270, PMEPA1, NKILA, APCDD1L, APCDD1L-DT, STX16, STX16-NPEPL1, AL132655.3, GNAS, ENSG00000228340, LOC105372703, ADRM1, TCFL5, AL117379.1, DIDO1, GID8, ENSG00000272259, FNDC11,
TPD52L2, ENSG00000268858, ENSG00000290226, TCEA2, RBMX2P1, NRIP1, LINC01549, CXADR, LINC00308, LINC01687, CYYR1, LTN1, USP16, AF129075.2, CCT8, LINC00189, KRTAP13-3, TIAM1, AP000282.1, LOC101928107, IFNAR1, ENSG00000289238, GART, SON, LINC01426,
RUNX1-AS1, LOC105369306, ATP5MFP1, HLCS, HLCS-AS1, RNU6-696P, VPS26C, AP001412.1, DYRK1A, AP001437.1, AP001437.2, AP001407.1, ERG, ENSG00000289404, ETS2, PSMG1, AF129408.1, BRWD1, ENSG00000255568, GET1, GET1-SH3BGR, LINC00323, ENSG00000227702, LINC00112, LINC00479,
ZNF295-AS1, KRTAP12-5P, TSPEAR, SLC19A1, LOC101928796, ENSG00000289224, C21orf58, PCNT, ENSG00000289511, ENSG00000253481, ADA2, CECR3, CECR2, AC007666.2, ESS2, ENSG00000260924, ENSG00000289481, HIRA, MRPL40, UFD1, CDC45, COMT, ZNF74, CRKL, THAP7,
THAP7-AS1, P2RX6, ENSG00000284130, LRRC74B, ENSG00000206145, ENSG00000290799, BCRP2, UBE2L3, LOC107985532, ENSG00000249333, ENSG00000228161, FBXW4P1, RN7SL263P, LHFPL7, TPST2, ENSG00000213707, LINC01638, LINC02554, HSCB, CHEK2, ZNRF3, RHBDD3, EWSR1, GAS2L1, NIPSNAP1,
ZMAT5, UQCR10, AC004882.3, RPL13AP26, MORC2, TUG1, SMTN, SELENOM, LIMK2, EIF4ENIF1, AL096701.4, SFI1, Z82196.1, HMGXB4, MCM5, MB, RBFOX2, APOL3, EIF3D, CACNG2, ENSG00000234688, ENSG00000235237, SOX10, AL022322.2, DMC1,
APOBEC3F, LOC124905119, SACK1F, TNRC6B, RBX1, RPS9P2, EP300, MIR1281, EP300-AS1, RANGAP1, ACO2, TOB2, ENSG00000289841, POLR3H, SREBF2, PHETA2, TCF20, NFAM1, LOC101927344, SERHL2, ARFGAP3, PACSIN2, BIK, PNPLA3, PARVG,
PRR5, PRR5-ARHGAP8, PHF21B, FBLN1, CDPF1, ENSG00000289858, GRAMD4, TBC1D22A, EPIC1, MIR6821, MIOX, ENSG00000273272, ENSG00000289947, TRNT1, CRBN, ENSG00000287720, AC023483.1, LOC124906209, AC066585.1, SETD5, THUMPD3-AS1, BRPF1, OGG1, TADA3, ARPC4,
ARPC4-TTLL3, AC022007.1, VHL, TATDN2, ENSG00000289763, GHRL, VGLL4, SYN2, TIMP4, RAF1, ENSG00000290072, CCDC174, NR2C2, FGD5-AS1, RBSN, ENSG00000289750, HACL1, BTD, RFTN1, LINC00690, AC091493.1, KCNH8, RAB5A, EFHB, UBE2E1,
NKIRAS1, EOMES, RBMS3-AS2, GADL1, RPSAP11, CMTM8, AC097639.1, FBXL2, LOC124909362, CLASP2, MLH1, EPM2AIP1, XYLB, EXOG, AC099332.1, MYRIP, ENSG00000223797, CTNNB1, TRAK1, SS18L2, SEC22C, ENSG00000289558, ENSG00000271192, TCAIM, AC104187.1,
KIAA1143, KIF15, TMEM42, MIR564, LZTFL1, LRRC2, CRIPTO, ALS2CL, ENSG00000206549, ENSG00000226074, ENSG00000284672, SETD2, ENSG00000227398, SNORD13P3, KIF9, KLHL18, PTPN23, PTPN23-DT, RPL17P16, NME6, ENSG00000289043, PFKFB4, COL7A1, CELSR3, ENSG00000228350,
IP6K2, SLC25A20, ARIH2, ARIH2OS, ENSG00000285416, BSN, BSN-DT, MON1A, RBM6, RBM5, IFRD2, HYAL3, NAA80, HYAL1, NPRL2, CYB561D2, ENSG00000272104, PCBP4, DCP1A, CCDC66, IL17RD, HESX1, DENND6A, DENND6A-DT, FLNB,
AC137936.1, ENSG00000283511, RPP14, HTD2, PDHB, KCTD6, AC116036.2, AC126121.2, AC093418.1, PTPRG, C3orf49, ATXN7, SCAANT1, PSMD6, PRICKLE2, EOGT, ENSG00000244513, LINC00877, AC112219.2, LOC124909396, ENSG00000244461, GBE1, VGLL3, ZNF654, EPHA3,
AC109129.1, PROS1, NSUN3, DHFR2, ST3GAL6, ENSG00000239445, TFG, ENSG00000241754, ALCAM, PHLDB2, AC117509.1, ABHD10, TAGLN3, C3orf52, SLC9C1, GTPBP8, AC074044.1, RMP64, NEPRO-AS1, LINC02044, AC093010.2, TIGIT, ZBTB20, AC026341.1, ENSG00000288896,
ENSG00000278072, ARHGAP31-AS1, POGLUT1, LRRC58, BTNL12P, STXBP5L, AC072026.2, ILDR1, PDIA5, AC112503.2, ENSG00000239523, KALRN, ITGB5, SLC12A8, OSBPL11, SLC41A3, SLC41A3-AS1, LOC124909426, ABTB1, RNU2-37P, RUVBL1-AS1, EEFSEC, RUVBL1, GATA2, ENSG00000244300,
RAB7A, ACAD9, ACAD9-DT, HMCES, AC137695.3, TMCC1, NUDT16, NUDT16-DT, MRPL3, LOC105374114, TMEM108, SLCO2A1, AMOTL2, SDHBP1, STAG1, STAG1-DT, AC096992.2, LINC01210, CLDN18, FAIM, NMNAT3, AC110716.2, SLC25A36, ZBTB38, PCOLCE2,
PAQR9, PAQR9-AS1, U2SURP, U2SURP-AS1, AC055758.1, PLSCR4P1, GYG1, HLTF, HLTF-AS1, HPS3, COMMD2, AC117386.2, SERP1, EIF2A, MBNL1, MBNL1-AS1, P2RY1, SLC33A1, ENSG00000284952, LOC105374174, RSRC1, MLF1, MLF1-DT, IQCJ-SCHIP1, IFT80,
SMC4, ARL14, BCHE, PDCD10, SERPINI1, GOLIM4, AC069243.1, ENSG00000206120, ENSG00000241383, MECOM, SEC62, FHL1P1, PHC3, ENSG00000287899, FNDC3B, AC007953.1, ACTL6A, USP13, TTC14, TTC14-DT, FXR1, AC125613.1, SOX2-OT, B3GNT5, KLHL6-AS1,
KLHL24, EIF4G1, FAM131A, LIPH, TRA2B, ETV5, ENSG00000226859, ENSG00000197099, LINC02043, ST6GAL1, ENSG00000224187, MIR28, CCDC50, LOC124906347, ATP13A5, ENSG00000229155, LOC102724877, AC080129.1, ENSG00000289385, ENSG00000225742, ENSG00000233058, LSG1, XXYLT1, TFRC, RNF168,
ENSG00000232065, NCBP2, NCBP2AS2, BDH1, DRC9, LMLN, PIGG, ZNF721, FGFRL1, FGFR3, LETM1, NELFA, RNF4, FAM193A, RGS12, LYAR, ZBTB49, NSG1, EVC, CRMP1, ENSG00000289414, BLOC1S4, ACOX3, TRMT44, AC105345.1,
FAM86MP, AC105916.1, NKX3-2, CC2D2A, ZBED11, ENSG00000288606, NCAPG, DCAF16, LCORL, PI4K2B, SEPSECS, ENSG00000281501, ZCCHC4, STIM2, STIM2-AS1, AC097716.1, PGCKA1, WDR19, ENSG00000249207, SMIM14, SMIM14-DT, N4BP2, ENSG00000205794, RBM47, UCHL1,
UCHL1-DT, AC105389.1, TMEM33, ENSG00000249771, KCTD8, GUF1, NIPAL1, CNGA1, OCIAD1, OCIAD2, SNORA26, DANCR, LOC107986281, MIR4449, AC104066.4, CHIC2, ENSG00000287534, KIT, RN7SKP30, CEP135, EXOC1-AS1, AASDH, ENSG00000269921, PAICS, PPAT,
ARL9, HOPX, AC019133.1, EPHA5, EPHA5-AS1, ENSG00000249686, UTP3, RUFY3, AC009570.1, MOB1B, MOB1B-AS1, NPFFR2, ADAMTS3, RASSF6, ENSG00000250339, AREG, PARM1-AS1, RCHY1, THAP6, NAAA, NUP54, ENSG00000286074, AC107072.1, ENSG00000233860, SEPTIN11,
ENSG00000289586, CCNI, ENSG00000289496, CCNG2, BMP2K, PAQR3, ENSG00000249307, ANTXR2, HNRNPD, ENSG00000272677, ENSG00000270842, SEC31A, LIN54, COPS4, GPAT3, CDS1, WDFY3, WDFY3-AS2, ARHGAP24, ABCG2, RPL31P24, PPM1K, PPM1K-DT, HERC6, HERC5,
RN7SKP244, AC097478.2, AC097478.3, SNCA, SNCA-AS1, SMARCAD1, SMARCAD1-DT, RAP1GDS1, ENSG00000289532, ENSG00000214559, METAP1, H2AZ1, ENSG00000245322, PPP3CA, PPP3CA-DT, SLC39A8, UBE2D3, CISD2, CENPE, RNU6-635P, PPA2, GSTCD, INTS12, TBCK, AIMP1,
LEF1-AS1, OSTC, ETNPPL, COL25A1, COL25A1-DT, CASP6, EGF, ELOVL6, ENSG00000288913, ENSG00000250103, PITX2, ENSG00000249519, MIR297, NEUROG2, ZGRF1, LARP7, MIR302C, MIR302D, MIR302A, MIR302CHG, MIR302B, ANK2, UGT8, TRAM1L1, PRSS12,
SYNPO2, USP53, ENSG00000178636, PRDM5, TNIP3, ANXA5, BLTP1, BBS12, ENSG00000224786, ENSG00000251526, ANKRD50, FAT4, PLK4, PGRMC2, LINC02615, JADE1, SCLT1, C4orf33, AC108052.1, ENSG00000250341, NOCT, ELF2, ENSG00000288785, MGARP, ENSG00000145391,
MGST2, ENSG00000290022, ENSG00000250698, CLGN, ENSG00000151611, LSM6, ARHGAP10, ENSG00000287292, MAB21L2, LRBA, RPS3A, SH3D19, GATB, AC107074.1, FBXW7, MIR4453HG, MIR4453, RPS14P6, TRIM2, ENSG00000288637, GRIA2, C4orf46, ETFDH, ENSG00000250488, TMEM192,
DDX60, PALLD, ENSG00000249623, ENSG00000198948, AADAT, AC074254.2, HAND2-AS1, GLRA3, ENSG00000289392, GPM6A, ASB5, AGA-DT, ENSG00000251504, ENSG00000177822, AC108142.1, DCTD, CDKN2AIP, ING2, ING2-DT, IRF2, IRF2-DT, AC099343.4, LINC02436, SNX25, SORBS2,
FAM149A, MTNR1A, ENSG00000272297, PLEKHG4B, ENSG00000248925, PDCD6, PDCD6-AHRR, ENSG00000271119, ENSG00000291055, MRPL36, ADAMTS16, ADAMTS16-DT, ICE1, ICE1-DT, ADCY2, MTRR, FASTKD3, MARCHF6-DT, LINC01513, ENSG00000251196, ENSG00000286970, FBXL7, AC020980.1, MYO10, LINC02223,
CDH10, ENSG00000249226, C5orf22, DROSHA, AC022447.6, MIR4279, GOLPH3, ENSG00000272086, SKP2, LMBRD2, EGFLAM, PRKAA1, ENSG00000288911, ENSG00000249266, SELENOP, AC008945.2, PRELID3BP5, ANXA2R, NIM1K, AC104119.1, PARP8, ENSG00000289056, ISL1, ISL1-DT, PELO,
ITGA1, NDUFS4, AC034238.3, CDC20B, MIR449C, ENSG00000279883, SLC38A9, AC034245.1, MIER3, GPBP1, ENSG00000289152, PDE4D, PDE4D-AS1, DEPDC1B, ENSG00000287434, ZSWIM6, ENSG00000288936, LOC105378998, HTR1A, ERBIN, ENSG00000269961, SREK1, AC025442.1, LOC124900989, PIK3R1,
SLC30A5, CCNB1, AC010273.2, MAP1B, ENSG00000285804, MRPS27, LINC02056, FOXD1, BTF3, ENSG00000272525, LINC01331, HEXB, ENC1, NSA2, GFM2, AC116337.4, IQGAP2, F2RL1, ENSG00000289924, RN7SL208P, WDR41, AC108482.2, SSBP2, AC026726.1, ATG10,
ENSG00000205464, VCAN, COX7C, TMEM161B, TMEM161B-DT, ENSG00000250377, MEF2C, MEF2C-AS1, CETN3, CETN3-AS1, ADGRV1, AC074132.1, AC123595.1, AC123595.2, NR2F1, ARSK, SKIC3, AC009126.1, LNPEP, RGMB, RGMB-AS1, AC008522.1, PAM, RN7SKP122, AC008871.1,
MAN2A1, EPB41L4A-DT, APC, REEP5, KCNN2, AC094104.1, TRIM36, SEMA6A, SEMA6A-AS1, SEMA6A-AS2, DTWD2, ENSG00000250847, ENSG00000249112, GRAMD2B, ENSG00000250602, PHAX, LMNB1, LMNB1-DT, MEGF10, MEGF10-DT, SLC27A6, HINT1, FNIP1, ENSG00000273217, ENSG00000279584,
ACSL6-AS1, C5orf15, PPP2CA, MIR3661, ENSG00000270177, ENSG00000272772, CDKL3, UBE2B, ENSG00000273345, XTBD1, CAMLG, TXNDC15, MACROH2A1, AC026691.1, AC034206.1, NEUROG1, SLC25A48, SMAD5, ENSG00000248351, NME5, CDC23, GFRA3, ENSG00000120709, CDC25C, KDM3B,
HSPA9, SIL1, SNORA74A, MATR3, SPATA24, AC008667.1, PSD2-AS1, NRG2, EIF4EBP3, APBB3, SLC35A4, MIR6831, ENSG00000283155, ZMAT2, PCDHAC1, PCDHGC4, DIAPH1, ENSG00000228737, ENSG00000287726, SPRY4, LINC01844, FGF1, AC005592.1, NR3C1, SH3RF2,
GRXCR2, STK32A, ENSG00000250343, JAKMIP2, SCGB3A2, ENSG00000288774, PCYOX1L, ENSG00000253618, CSNK1A1, ARHGEF37, PPARGC1B, ARSI, ENSG00000253852, SYNPO, MYOZ3, ENSG00000250309, SMIM3, ZNF300, GPX3, LARP1, MRPL22, ADAM19, TTC1, CCNG1, ENSG00000254186,
ENSG00000224012, LOC102546299, ENSG00000253978, LOC124901131, NPM1, MIR3912, LOC105377727, DUSP1, LOC105377730, ENSG00000289170, ATP6V0E1, CREBRF, RNU6-500P, CPEB4, DRD1, ENSG00000270839, KIAA1191, AC113391.2, UNC5A, UIMC1, ENSG00000248996, FAM193B, ENSG00000272459, ZNF354A, ZFP2,
HNRNPH1, MAML1, MGAT1, LINC00847, HEIH, RACK1, SNORD95, EXOC2, ENSG00000271727, WRNIP1, SERPINB1, MIR4645, SERPINB9, ENSG00000288840, AL138831.2, ENSG00000288904, FARS2, LYRM4, NRN1, AL355336.1, DSP-AS1, BMP6, BLOC1S5, BLOC1S5-TXNDC5, GCNT2,
TMEM14C, TMEM14B, TMEM14B-DT, ENSG00000272162, SMIM13, TMEM170B, EDN1, PHACTR1, RANBP9, ENSG00000234261, MYLIP, RBM24, ENSG00000287559, ENSG00000288812, NUP153, ENSG00000272269, MBOAT1, ENSG00000227803, TDP2, ACOT13, C6orf62, LINC02828, CARMIL1, LINC02980, H1-2,
H4C3, H4C4, H3C6, H4C9, ENSG00000290032, LOC100131289, AL358933.1, ZSCAN16-AS1, ENSG00000280107, ZKSCAN3, ENSG00000286819, Z98745.2, ITPR3, LEMD2, RPS10, RPS10-NUDT3, ZNF76, MAPK14, STK38, SRSF3, C6orf89, PI16, MTCH1, CCDC167, ZFAND3,
ZFAND3-DT, GLO1, MOCS1, TUBBP9, ENSG00000237947, TOMM6, USP49, TRERF1, UBR2, TBCC, BICRAL, PEX39, MRPL2, KLC4, PTK7, ENSG00000272170, ABCC10, MAD2L1BP, GTPBP2, EXOSC8P1, SUPT3H, CD2AP, ENSG00000270761, ENSG00000217631, MCM3,
EFHC1, FBXO9, LOC128031835, GCLC, BMP5, DST, ENSG00000231441, PTP4A1, PHF3, AL606923.2, ADGRB3, ENSG00000230910, LMBRD1, OGFRL1, KCNQ5-AS1, ENSG00000235174, MEI4, PHIP, AL356776.2, LCA5, AL391840.3, LINC02542, UBE3D, PGM3, RWDD2A,
PRSS35, RIPPLY2, AL139232.1, SYNCRIP, ENSG00000271793, SNHG5, RNGTT, ENSG00000280277, ENSG00000289931, PNRC1, SRSF12, ENSG00000228124, MAP3K7, MANEA, MANEA-DT, NDUFAF4, MMS22L, MIR2113HG, MIR548AI, COQ3, PNISR, ENSG00000228506, AL590608.1, HACE1, PRDM1,
CD24, SOBP, SEC63, ENSG00000272476, AFG1L, SESN1, CEP57L1, CD164, AL359711.2, ZBTB24, ZBTB24-DT, CDK19, SLC16A10, RNU6-960P, REV3L, TRAF3IP2-AS1, TRAF3IP2, HDAC2, ENSG00000228624, ENSG00000234117, RWDD1, ENSG00000289304, DCBLD1, SLC35F1, SMPDL3A,
TRDN, TPD52L1, TRMT11, ARHGAP18, SAMD3, CCN2, LINC01013, STX7, ENSG00000234567, ENSG00000223586, TBPL1, LOC128092253, ENSG00000287413, SGK1, HBS1L, LOC124901405, LOC124901407, BCLAF1, LOC124901408, IFNGR1, TNFAIP3, SMIM28, HEBP2, ENSG00000215878, REPS1,
VTA1, NMBR, ENSG00000232618, LTV1, PLAGL1, UTRN, SASH1, UST, KATNA1, RGS17, ENSG00000275419, TFB1M, FNDC1-AS1, WTAP, IGF2R, PACRG, PRKN, TBXT, LNCDAT, ENSG00000231654, HPAT5, LINC02538, ENSG00000287594, ENSG00000289838, ENSG00000146521,
AL611929.1, AL606970.1, WDR27, C6orf120, ENSG00000285733, AL596442.2, PDGFA-DT, DNAAF5, PRKAR1B, SUN1, COX19, GPR146, AC073957.2, MICALL2, ENSG00000225981, IQCE, LOC107986760, CYP3A54P, RNF216P1, TNRC18, ENSG00000290091, AC006483.2, RNF216, GRID2IP, ZDHHC4,
ZNF853, NXPH1, ANKMY2, BZW2, POLR1F, ITGB8, ITGB8-AS1, DNAH11, RAPGEF5, IL6, IL6-AS1, HYCC1, IGF2BP3, ENSG00000289109, PALS2, ENSG00000288962, CBX3, HNRNPA2B1, ENSG00000253552, HOXA4, ENSG00000277553, EVX1-AS, TAX1BP1, TAX1BP1-AS1, CREB5,
RPS2P30, FKBP14, AC007036.3, NOD1, GARS1, ENSG00000196295, PDE1C, FKBP9, BBS9, ENSG00000228015, DPY19L1, ANLN, MATCAP2, ELMO1, AC006033.2, INHBA, GLI3, ENSG00000290065, HECW1, AC005537.1, STK17A, MRPS24, URGCP, URGCP-MRPS24, UBE2D4,
AEBP1, YKT6, FASTKD4, IGFBP1, ENSG00000225507, HUS1, ZPBP, ENSG00000287521, FIGNL1, ENSG00000290114, ENSG00000288798, LANCL2, VOPP1, MRPS17, ASL, CRCP, ENSG00000290090, TPST1, LINC00174, LINC03011, LOC105375344, AUTS2, CT66, BAZ1B, ABHD11,
ENSG00000279005, RHBDD2, TMEM120A, YWHAG, CCDC146, ENSG00000214439, ENSG00000291121, GSAP, RSBN1L, APTR, GNAI1, AC003988.1, RN7SL35P, CD36, SEMA3C, SEMA3E, ELAPOR2, DMTF1, DMTF1-AS1, RUNDC3B, ADAM22, STEAP2, STEAP2-AS1, ENSG00000105793, ENSG00000280440,
AC002456.1, FZD1, MTERF1, LOC112267986, CYP51A1, CYP51A1-AS1, ANKIB1, KRIT1, ENSG00000285953, ENSG00000289027, GATAD1, TMBIM7P, PEX1, RBM48, DYNC1I1, PTCD1, CPSF4, ZSCAN25, ZNF3, TRAPPC14, ZCWPW1, MEPCE, PPP1R35, PPP1R35-AS1, TSC22D4,
ENSG00000184414, ENSG00000289886, SLC12A9, SLC12A9-AS1, TRIP6, MIR6875, ACHE, AP1S1, SH2B2, DNAJC2, PSMC2, CDHR3, ENSG00000243193, SLC26A4, ENSG00000233705, DLD, NRCAM, DOCK4, ZNF277, IFRD1, LOC128031837, ENSG00000288640, SMIM30, ENSG00000289630, FOXP2,
CAV1, CAPZA2, AC002465.2, LSM8, TSPAN12, ING3, FAM3C, PTPRZ1, WASL, WASL-DT, POT1, ENSG00000224897, ARF5, MIR129-1, LOC100418961, KCP, AHCYL2, ZC3HC1, KLHDC10, CPA2, KLF14, PODXL, LOC101928782, AKR1B1, CYREN,
AC083862.3, NUP205, CREB3L2, CREB3L2-AS1, UBN2, LUC7L2, FMC1, FMC1-LUC7L2, KLRG2, ENSG00000176510, TCAF1, ENSG00000290816, TPK1, ENSG00000213209, RNY3, ZNF398, LOC728743, ABCB8, AC010973.1, CDK5, SLC4A2, ABCF2, ABCF2-H2BK1, WDR86, RHEB,
PRKAG2, RNA5SP250, XRCC2, AC006348.1, HTR5A, RBM33, RBM33-DT, AC009403.2, RNU4-31P, DYNC2I1, ENSG00000288985, ANGPT2, LOC105379224, PPP1R3B, ENSG00000248538, AC022784.2, ENSG00000253887, LINC03022, PRSS52P, RP1L1, XKR6, MTMR9, AF131216.4, TDH-AS1, GATA4,
LONRF1, LINC00681, DLC1, RNU6-397P, SGCZ, TUSC3, MTMR7, MTUS1, MTUS1-DT, PCM1, ASAH1, ENSG00000245281, PSD3, CSGALNACT1, LZTS1-AS1, LZTS1, AC023403.1, ENSG00000280215, NPM2, REEP4, PEBP4-AS1, LOC254896, ENSG00000284956, CHMP7, LOXL2,
STC1, NEFM, ENSG00000253535, AC107373.3, KCTD9, CDCA2, ENSG00000289357, DPYSL2, ESCO2, RNU6-1276P, INTS9, HMBOX1, ENSG00000280147, AC131254.2, GSR, UBXN8, POFUT3, ENSG00000279099, UNC5D, AC124067.2, ERLIN2, LOC102723701, NSD3, AC087623.2, AC104393.1,
SFRP1, GOLGA7, KAT6A, ENSG00000271938, ENSG00000289603, VDAC3, THAP1, ENSG00000286837, AC024451.4, PCMTD1, ENSG00000228801, ENSG00000254314, RB1CC1, ENSG00000288818, TCEA1, MRPL15, ENSG00000274310, XKR4-AS1, RPS20, SNORD54, ENSG00000253603, NSMAF, CA8, AC022182.2, ASPH,
MIR4470, GGH, MTFR1, PDE7A, MYBL1, SGK3, PPP1R42, CSPP1, COPS5, PREX2, LINC01603, SULF1, SLCO5A1, TRAM1, LACTB2-AS1, ELOC, PKIA, LINC01607, LOC101927040, MRPS28, AC009812.3, ENSG00000253760, AC012533.1, SNX16, LINC02235,
LRRCC1, E2F5, AC011773.1, ENSG00000260493, RBIS, CA2, ENSG00000253549, ENSG00000254380, RMDN1, AC037450.1, ENSG00000253553, ENSG00000275103, OSGIN2, NBN, TMEM64, C8orf88, OTUD6B, OTUD6B-AS1, RUNX1T1, AC016885.2, PDP1, MIR378D2HG, MIR378D2, GEM, VIRMA,
VIRMA-DT, NDUFAF6, SDC2, LAPTM4B, NIPAL2, VPS13B, VPS13B-DT, AP000424.2, ANKRD46, ENSG00000253991, UBR5, ENSG00000253633, KLF10, LOC101927245, AZIN1, ENSG00000289653, AC025370.1, RIMS2, LRP12, OXR1, EIF3E, EMC2, NUDCD1, ENY2, PKHD1L1,
SYBU, NDUFB9P3, RN7SL228P, MED30, TNFRSF11B, ENPP2, SNTB1, HAS2-AS1, LOC124902013, ATAD2, NTAQ1, ENSG00000253438, PCAT2, AC018714.2, MYC, PVT1, MIR1205, LOC124900269, LOC124902026, TMEM71, MIR7848, CCN4, AC133634.1, ZFAT, CHRAC1,
ENSG00000253266, GPIHBP1, PLEC, ADCK5, FOXH1, ZNF34, C8orf33, SMARCA2, PUM3, ENSG00000289552, JAK2, ERMP1, BRD10, MIR4665, ENSG00000288556, CER1, TTC39B, SNAPC3, PSIP1, BNC2, BNC2-AS1, CNTLN, ADAMTSL1, SLC24A2, AL158077.2,
GLRX3P1, MLLT3, CDKN2A, DMRTA1, CAAP1, MOB3B, RIGI, ENSG00000231991, MYORG, GALT, ENSG00000258728, IL11RA, PIGO, PIGO-AS1, STOML2, ATP8B5P, RUSC2, TESK1, ENSG00000288586, CREB3, TLN1, MIR6853, GNE, LINC01627, FBXO10,
SHB, ENSG00000255872, ENSG00000223716, LOC105376070, AL162390.1, GDA, LOC101927234, PCSK5, TLE4, TLE1, TLE1-DT, FRMD3, UBQLN1, UBQLN1-AS1, KIF27, HNRNPK, SLC28A3, ENSG00000289214, AL161447.2, GAS1, ENSG00000288968, ENSG00000219928, CDK20, PCNPP2, AL772202.1,
GADD45G, ENSG00000285907, BX470209.1, LINC01508, PAICSP2, ROR2, ZNF484, CARD19, PTPDC1, ENSG00000286203, MIRLET7A1HG, PCAT7, FBP1, AL354861.3, ENSG00000237212, RNU6-1160P, CDC14B, AL590705.1, ENSG00000254483, SUGT1P4-STRA6LP, ANP32B, CORO2A, TBC1D2, TEX10, MIR8081,
ZNF462, RAD23B, FRRS1L, RPS21P5, DNAJC25, DNAJC25-GNG10, LRRC37A5P, GNG10, INIP, ZFP37, POLE3, C9orf43, RGS3, AKNA, TNC, AL157829.1, ASTN2, RNU6-1082P, FBXW2, B3GALT9, PHF19, GSN, LHX6, PDCL, ADGRD2,
ENSG00000236643, PPP6C, HSPA5, HSPA5-DT, MVB12B, ANGPTL2, NIBAN2, STXBP1, CDK9, MIR3960, MIR2861, AL360268.2, BBLN, DNM1, CIZ1, ODF2, DYNC2I2, SET, ENSG00000234705, ZDHHC12, ENSG00000223478, SPOUT1, LRRC8A, KYAT1, DOLPP1,
AL592211.2, PTPA, AL161785.2, LINC01503, UBE2V1P4, ASS1, EXOSC2, AIF1L, ENSG00000289000, POMT1, CFAP77, BARHL1, GTF3C4, DDX31, SURF6, CACFD1, SLC2A6, RNU6ATAC, RXRA, MIR4669, OLFM1, TMEM250, ENSG00000279813, NALT1, EGFL7,
DIPK1B, ENSG00000272679, ENSG00000273066, FBXW5, C8G, LRRC26, MT-TF, MT-RNR1, MT-ND1, MT-TL1, MT-TV, MT-RNR2, MT-ND6, MT-CYB, MT-TE, RNU6-114P, RNA5SP499, TBL1X, MID1, ARHGAP6, FRMPD4, PIR, CLTRN, ENSG00000285602, CA5BP1,
RBBP7, NHS, SCML2, CDKL5, SMS, PTCHD1, KLHL15, MAGEB16, RPGR, MID1IP1, AF241728.2, ENSG00000238123, ENSG00000289127, MIR3937, LINC03053, BCOR, ATP6AP2, USP9X, ENSG00000223714, DDX3X, AC136489.1, ENSG00000236751, ZNF41, UXT, UXT-AS1,
TBC1D25, WDR13, HDAC6, PIM2, OTUD5, ENSG00000288908, TFE3, WDR45, GPKOW, PRICKLE3, MAGED1, ENSG00000232951, ENSG00000237528, ENSG00000227329, MIR6894, HUWE1, PHF8, RPL7AP71, WNK3, GNL3L, USP51, LINC01278, ZC4H2, ZC3H12B, LAS1L,
AR, OPHN1, SLC7A3, SNX12, ZMYM3, NONO, OGT, CITED1, SLC16A2, RLIM, ATRX, PGK1, ATP7A, ENSG00000248503, TAF9B, APOOL, ZNF711, SATL1, DACH2, KLHL4, PABPC5, PABPC5-AS1, SYTL4, TRMT2B, BTK,
RPL36A, RPL36A-HNRNPH2, ARMCX6, AL035427.1, AL035427.2, ENSG00000188828, RADX, TBC1D8B, RIPPLY1, ENSG00000289923, MID2, COL4A5, CAPN6, SERTM2, DOCK11, ZCCHC12, LINC01285, STEEP1, UBE2A, UPF3B, CUL4B, C1GALT1C1, GRIA3, STAG2, ENSG00000232412,
TENM1, ENSG00000232599, UTP14A, ZNF280C, IGSF1, GPC4, GPC3, MIR106AHG, CCDC160, ZNF449, ZNF75D, SAGE1, CT45A10, ARHGEF6, RBMX, ENSG00000291054, ZIC3, Z96074.1, AL109653.3, FMR1, FMR1-AS1, ENSG00000274086, IDS, EOLA1, ENSG00000241489,
EOLA1-DT, MAMLD1, SLC6A8, HCFC1, TMEM187, FLNA
